# otic vesicle morphogenesis

Organism: Danio rerio
Source: FishEnrichr library Phenotype GeneRIF
Set type: genes linked to the term through PubMed papers that mention both

Genes (12):
adgrg6, bmp7a, fgf10b, fgf3, gsc, myh10, pcsk7, plk4, sox2, sox3, tfap2a, tgfb1a
